mitotic spindle midzone
Candida parapsilosis CDC317, Gene Ontology annotations

The area in the center of the anaphase spindle consisting of microtubules, microtubule bundling factors and kinesin motors where the spindle microtubules from opposite poles overlap in an antiparallel manner.

Identifier: GO:1990023
Parent terms: is a spindle midzone; part of mitotic spindle
Aspect: cellular component
Evidence codes: IEA electronic annotation

Genes annotated directly: located in, IEA (11):
CPAR2_106230, CPAR2_206400, CPAR2_702230, CLB2, RPN8, CDC48, CDC5, IPL1, BMH1, CDC14, CDC28
